Gene set: Osteogenesis imperfecta type 5
Species: Homo sapiens
Database: Harmonizome dataset ClinVar Gene-Phenotype Associations
Description: Osteogenesis imperfecta type V is a moderate type of osteogenesis imperfecta (OI; see this term), a genetic disorder characterized by increased bone fragility, low bone mass and susceptibility to bone fractures with variable severity. OI type V is characterized by mild to moderate short stature, dislocation of the radial head, mineralized interosseous membranes, hyperplasic callus, white sclera and no dentinogenesis imperfecta (DI; see this term). (Orphanet Rare Disease Ontology, Orphanet_216828)
Link: http://www.omim.org/entry/610967
Set type: phenotype
Association: gene-phenotype associations by crowd-sourced curation
Measurement: genetic association by literature curation

Genes (1):
IFITM5
